tRNA-4-demethylwyosine synthase activity
Arabidopsis thaliana, Gene Ontology annotations

Catalysis of the reaction: pyruvate + S-adenosyl-L-methionine + N1-methylguanine37 in tRNAPhe = L-methionine + 5'-deoxyadenosine + carbon dioxide + H2O + 4-demethylwyosine37 in tRNAPhe.

Identifier: GO:0102521
Parent terms: is a oxo-acid-lyase activity; is a catalytic activity, acting on a tRNA
Aspect: molecular function
Evidence codes: IEA electronic annotation

Genes annotated directly (1):
- AT1G75200 (flavodoxin family protein / radical SAM domain-containing protein): enables, IEA
